Relations of Saccharomyces cerevisiae GAR1 in curated interaction databases, through Pathway Commons

GAR1 interacts with DSN1 (BioGRID) [PMID 21107429]; ESF1 (IntAct/BioGRID) [PMID 14759368, 16554755]; GBP2 (IntAct) [PMID 16429126]; HAS1 (IntAct/BioGRID) [PMID 18467557]; IMD3 (IntAct) [PMID 16429126]; KRI1 (IntAct/BioGRID) [PMID 16554755]; KRR1 (IntAct) [PMID 16554755]; LRP1 (IntAct/BioGRID) [PMID 18467557]; LSM8 (IntAct/BioGRID) [PMID 11805837]; NAF1 (IntAct/BioGRID) [PMID 12242285, 14690591, 15798213, 17612558]; NHP2 (IntAct/BioGRID) [PMID 9843512, 9848653, 11433018, 14759368, 16554755, 18467557 and 2 more]; NOC4 (BioGRID) [PMID 29361028]; NOP10 (IntAct/BioGRID) [PMID 9843512, 16554755, 18467557, 21893585, 22117216]; NOP2 (IntAct/BioGRID) [PMID 11805837]; NOP58 (BioGRID) [PMID 21558325]; NOP9 (IntAct/BioGRID) [PMID 14690591, 17956976]; ORC1 (BioGRID) [PMID 20595233]; PAB1 (IntAct/BioGRID) [PMID 16429126, 22836166]; PEX5 (IntAct/BioGRID) [PMID 18467557]; PWP1 (IntAct/BioGRID) [PMID 18467557]; RCL1 (BioGRID) [PMID 10790377]; RPF2 (IntAct) [PMID 23788678]; RPL27A (IntAct) [PMID 16429126]; RPL3 (IntAct) [PMID 10864042, 16429126]; RPL30 (IntAct) [PMID 16429126].
GAR1 interacts with RRP12 (IntAct/BioGRID) [PMID 11805826, 16429126]; RRP8 (IntAct) [PMID 10864042]; SEN1 (IntAct) [PMID 18342605]; SGF29 (IntAct/BioGRID) [PMID 21734642]; SHQ1 (IntAct/BioGRID) [PMID 22117216]; SSA2 (IntAct) [PMID 16429126, 19536198]; TAF9 (IntAct) [PMID 21734642]; TERC (IntAct) [PMID 11160879]; TOM1 (BioGRID) [PMID 27552055]; TSR1 (IntAct/BioGRID) [PMID 16554755]; URB1 (IntAct/BioGRID) [PMID 11805826, 16429126]; UTP20 (IntAct/BioGRID) [PMID 11805826, 16429126]; UTP23 (IntAct/BioGRID) [PMID 18467557]; XRN1 (IntAct) [PMID 16429126].
GAR1 is affected by H/ACA box small nucleolar RNA (IntAct) [PMID 14681455].
GAR1 is in a complex with NHP2 (IntAct) [PMID 14681455]; NOP10 (IntAct) [PMID 14681455].